Organism: Saccharomyces cerevisiae S288C
Source: Gene Ontology annotations
Aspect: biological process
Evidence codes: IDA direct assay; NAS non-traceable author statement

Genes annotated directly (6):
- CSM2 (Csm2p): involved in, NAS PMID:24339919
- PSY3 (Psy3p): involved in, NAS PMID:24339919
- RAD55 (putative DNA-dependent ATPase RAD55): involved in, IDA PMID:22020281
- RAD57 (putative DNA-dependent ATPase RAD57): involved in, IDA PMID:22020281
- SHU1 (Shu1p): involved in, NAS PMID:24339919
- SHU2 (Shu2p): involved in, NAS PMID:24339919

Complexes and other annotated entities (2):
- RAD55-RAD57 complex: involved in, IDA PMID:22020281
- Shu complex: involved in, NAS PMID:24339919

GO term: positive regulation of single-strand break repair via homologous recombination
Any process that activates or increases the frequency, rate or extent of single-strand break repair via homologous recombination.
Identifier: GO:1903112
Synonyms: up regulation of single-strand break repair via homologous recombination; up-regulation of single-strand break repair via homologous recombination; upregulation of single-strand break repair via homologous recombination
Parent terms: is a positive regulation of DNA recombination; is a regulation of single-strand break repair via homologous recombination; is a positive regulation of single strand break repair
Regulates: positively regulates single-strand break repair via homologous recombination
